# regulation of cell cycle g1/s phase transition

Organism: Homo sapiens
Source: Harmonizome dataset GO Biological Process Annotations 2015
Set type: biological process

Any process that modulates the frequency, rate or extent of cell cycle G1/S phase transition. (Gene Ontology, GO_1902806)

Genes (135):
- MTBP (MDM2 binding protein)
- UBA52 (ubiquitin A-52 residue ribosomal protein fusion product 1)
- SMARCA4 (SWI/SNF related BAF chromatin remodeling complex subunit ATPase 4)
- PPP1R1C (protein phosphatase 1 regulatory inhibitor subunit 1C)
- ATP2B4 (ATPase plasma membrane Ca2+ transporting 4)
- MUC1 (mucin 1, cell surface associated)
- RPS27A (ribosomal protein S27a)
- PSMB4 (proteasome 20S subunit beta 4)
- BCL2 (BCL2 apoptosis regulator)
- UBC (ubiquitin C)
- PSMC5 (proteasome 26S subunit, ATPase 5)
- PSMD6 (proteasome 26S subunit, non-ATPase 6)
- ZNF655 (zinc finger protein 655)
- MEPCE (methylphosphate capping enzyme)
- GPR15LG (G protein-coupled receptor 15 ligand)
- PKD2 (polycystin 2, transient receptor potential cation channel)
- STXBP4 (syntaxin binding protein 4)
- PSMD3 (proteasome 26S subunit, non-ATPase 3)
- CYP1A1 (cytochrome P450 family 1 subfamily A member 1)
- PSMD1 (proteasome 26S subunit, non-ATPase 1)
- PSMD4 (proteasome 26S subunit ubiquitin receptor, non-ATPase 4)
- PSMB8 (proteasome 20S subunit beta 8)
- FBXO31 (F-box protein 31)
- PRKDC (protein kinase, DNA-activated, catalytic subunit)
- PSMA7 (proteasome 20S subunit alpha 7)
- PSMD2 (proteasome 26S subunit ubiquitin receptor, non-ATPase 2)
- SOX4 (SRY-box transcription factor 4)
- PSME3 (proteasome activator subunit 3)
- PSMA4 (proteasome 20S subunit alpha 4)
- PLRG1 (pleiotropic regulator 1)
- DACT1 (dishevelled binding antagonist of beta catenin 1)
- PSMC1 (proteasome 26S subunit, ATPase 1)
- KANK2 (KN motif and ankyrin repeat domains 2)
- PSMD11 (proteasome 26S subunit, non-ATPase 11)
- PSME1 (proteasome activator subunit 1)
- CDC45 (cell division cycle 45)
- PRMT2 (protein arginine methyltransferase 2)
- PSMB3 (proteasome 20S subunit beta 3)
- APEX1 (apurinic/apyrimidinic endodeoxyribonuclease 1)
- LSM10 (LSM10, U7 small nuclear RNA associated)
- HASPIN (histone H3 associated protein kinase)
- CUL4B (cullin 4B)
- PSMF1 (proteasome inhibitor subunit 1)
- RPS27L (ribosomal protein S27 like)
- ECD (ecdysoneless cell cycle regulator)
- DDX3X (DEAD-box helicase 3 X-linked)
- PSMA1 (proteasome 20S subunit alpha 1)
- RFWD3 (ring finger and WD repeat domain 3)
- BRD7 (bromodomain containing 7)
- FHL1 (four and a half LIM domains 1)
- CTDSP2 (CTD small phosphatase 2)
- PTEN (phosphatase and tensin homolog)
- LSM11 (LSM11, U7 small nuclear RNA associated)
- PSMB6 (proteasome 20S subunit beta 6)
- PSMB5 (proteasome 20S subunit beta 5)
- PSMB7 (proteasome 20S subunit beta 7)
- PID1 (phosphotyrosine interaction domain containing 1)
- JADE1 (jade family PHD finger 1)
- BID (BH3 interacting domain death agonist)
- E2F7 (E2F transcription factor 7)
- RPA2 (replication protein A2)
- HACD1 (3-hydroxyacyl-CoA dehydratase 1)
- PDPN (podoplanin)
- UBB (ubiquitin B)
- PSMD10 (proteasome 26S subunit, non-ATPase 10)
- TJP3 (tight junction protein 3)
- TP63 (tumor protein p63)
- SLFN11 (schlafen family member 11)
- CTDSPL (CTD small phosphatase like)
- ANXA1 (annexin A1)
- PSMD9 (proteasome 26S subunit, non-ATPase 9)
- CRADD (CARD and death domain containing adaptor protein)
- AIF1 (allograft inflammatory factor 1)
- KCNA5 (potassium voltage-gated channel subfamily A member 5)
- ANKRD17 (ankyrin repeat domain 17)
- MDM2 (MDM2 proto-oncogene)
- CDK2 (cyclin dependent kinase 2)
- EZH2 (enhancer of zeste 2 polycomb repressive complex 2 subunit)
- CDKN1B (cyclin dependent kinase inhibitor 1B)
- CDKN1A (cyclin dependent kinase inhibitor 1A)
- PIDD1 (p53-induced death domain protein 1)
- CTDSP1 (CTD small phosphatase 1)
- CDKN2B (cyclin dependent kinase inhibitor 2B)
- PSMB11 (proteasome subunit beta 11)
- CUL4A (cullin 4A)
- PSMB10 (proteasome 20S subunit beta 10)
- PSMA6 (proteasome 20S subunit alpha 6)
- PSMA3 (proteasome 20S subunit alpha 3)
- PSMC6 (proteasome 26S subunit, ATPase 6)
- PSMD5 (proteasome 26S subunit, non-ATPase 5)
- TP73 (tumor protein p73)
- CASP2 (caspase 2)
- SENP2 (SUMO specific peptidase 2)
- PSMD8 (proteasome 26S subunit, non-ATPase 8)
- CDK10 (cyclin dependent kinase 10)
- PSMB9 (proteasome 20S subunit beta 9)
- PSMA8 (proteasome 20S subunit alpha 8)
- PLK5 (polo like kinase 5 (inactive))
- CDC6 (cell division cycle 6)
- PSMD12 (proteasome 26S subunit, non-ATPase 12)
- PSMC2 (proteasome 26S subunit, ATPase 2)
- PSMD13 (proteasome 26S subunit, non-ATPase 13)
- GIGYF2 (GRB10 interacting GYF protein 2)
- UBE2E2 (ubiquitin conjugating enzyme E2 E2)
- CDC73 (cell division cycle 73)
- FBXO7 (F-box protein 7)
- PML (PML nuclear body scaffold)
- PSMA5 (proteasome 20S subunit alpha 5)
- ATM (ATM serine/threonine kinase)
- PTPN6 (protein tyrosine phosphatase non-receptor type 6)
- KIF14 (kinesin family member 14)
- PSME2 (proteasome activator subunit 2)
- TRIAP1 (TP53 regulated inhibitor of apoptosis 1)
- RB1 (RB transcriptional corepressor 1)
- CCND1 (cyclin D1)
- PSME4 (proteasome activator subunit 4)
- PSMD7 (proteasome 26S subunit, non-ATPase 7)
- PSMD14 (proteasome 26S subunit, non-ATPase 14)
- PSMC3 (proteasome 26S subunit, ATPase 3)
- PSMA2 (proteasome 20S subunit alpha 2)
- TP53 (tumor protein p53)
- SUSD2 (sushi domain containing 2)
- PLCB1 (phospholipase C beta 1)
- NACC2 (NACC family member 2)
- ID2 (inhibitor of DNA binding 2)
- PSMB1 (proteasome 20S subunit beta 1)
- COP1 (COP1 E3 ubiquitin ligase)
- E2F1 (E2F transcription factor 1)
- FBXW7 (F-box and WD repeat domain containing 7)
- INO80 (INO80 complex ATPase subunit)
- GML (glycosylphosphatidylinositol anchored molecule like)
- PSMC4 (proteasome 26S subunit, ATPase 4)
- MYO16 (myosin XVI)
- PSMB2 (proteasome 20S subunit beta 2)
- GTSE1 (G2 and S-phase expressed 1)

Link: http://amigo.geneontology.org/amigo/term/GO:1902806
